LINC02441
Homo sapiens, Enrichr library lncHUB lncRNA Co-Expression

Set type: genes whose expression correlates most with the named gene across public RNA-seq samples
Resource: https://amp.pharm.mssm.edu/lnchub/

Genes (100):
ADAMDEC1, ADAP1, ANKRD40CL, ANKS4B, APOBR, AQP8, ATP10B, B3GNT3, BCL2L15, BEST2, BEST4, BTNL3, C5orf52, CA1, CA7, CALML4, CASP5, CASP6, CDH17, CDX1, CDX2, CEACAM1, CEACAM5, CEACAM7, CHP2,
CLCN2, CLDN7, CLRN3, CNNM4, COX19, COXFA4L3, DHRS11, EFNA2, EPB41L4B, EPCAM, EPS8L3, ETHE1, FABP1, FAM3D, FOXD2, FRMD1, FUT3, FUT5, GPA33, GPR35, GUCA2A, GUCA2B, GUCY2C, HEPH, HNF4A,
ISX, KRT20, LGALS3, LGALS4, LRRC19, LYPD8, MEP1A, MISP, MS4A12, MUC12, MUC13, MYO1A, MYO1D, MYO7B, NOX1, NR1I2, NXPE1, NXPE4, OTOP2, PHGR1, PHLPP2, PIGZ, PLS1, PPP1R14D, PRELID2,
PRR5L, R3HDML, RUBCNL, SATB2, SLC26A2, SLC26A3, SLC67A1-AS, SPMIP10, SULT1B1, TDP2, TMEM236, TMEM238L, TMEM45B, TMEM54, TMIGD1, TRABD2A, TRPM6, TSPAN8, TUBAL3, UGT2B17, URAD, VIL1, XK, ZG16, ZNF575
